Transcription factor: Runx1 (runt related transcription factor 1) (part 1 of 9)
Species: Mus musculus
Database: UniBind robust binding sites
Method: ChIP-seq peaks with a well-placed motif match, within 1000 bases of a transcription start site; from most of the collection's experiments

Genes with a site, most supported first (23080):
Runx1, Adnp, Fam53a, ENSMUSG00000097271, Nop2, Erich1, ENSMUSG00000074461, Ube2f, Cenpw, Mief2, Mir5100, Dhrs11, 4930502E09Rik, Zfp623, Pcyt1a, Ccnd3, Msh6, Stard9, Orc5, 6030443J06Rik, Copg1, Polg, ENSMUSG00000108599, Slc25a4, Cnppd1,
Retreg2, Rwdd1, Cks2, C2cd2, Lnpep, Zfp91, Gm44505, Wdr5, Slc35a1, Naa25, Arpc3, Arl6ip1, AI467606, Gtf2a2, Atr, 1700065D16Rik, Wdr13, Sde2, Gm48045, Unk, Cmpk2, F2r, Ropn1l, Gm49208, Gspt1,
Mir1945, Lpxn, Magoh, Klhl21, Gm9768, Sfxn5, Snrnp70, Rab8a, Gm16091, Gm26887, Qrich1, Arid5a, Camsap2, Ddx21, Gm47257, Ndufs7, Sf3a2, Plekhj1, Tmbim4, Ccdc88a, Ddx5, Cep95, Usp36, Sgsh, Slc26a11,
Cpsf3, ENSMUSG00000062352, Calm1, Isca1, ENSMUSG00000089875, Chd8, Mrpl52, ENSMUSG00000114446, Sharpin, Maf1, Mpv17l, Pdxdc1, Pcnp, Nfkb2, Alkbh3, Shld1, Ect2, 1700125G22Rik, St3gal3, Gpn2, Rpl22, Thap6, Rchy1, Gm15409, ENSMUSG00000108207,
St7, Tax1bp1, Gm43966, Atg7, Clptm1, Mrpl48, Tspan32, Psmd7, Kri1, Cox5a, Gm28536, Stk25, Prdm4, ENSMUSG00000054027, Ppp3r1, Rapgef6, Dhrs7b, Aldh3a2, Slc25a35, Mrpl45, Tmem229b, Sema4d, Iqgap2, Fhit, Kbtbd7,
Tnrc6b, Rbx1, Xrcc6, Desi1, Ift57, Zfp229, Srrm2, E4f1, Mad2l1bp, Polr2g, Prpf18, Acss2, Iqgap3, Lamtor5, Larp7, Zgrf1, Otud6b, B4galt1, Nadk, Abhd1, Slbp, ENSMUSG00000106834, Lin54, ENSMUSG00000088742, Gm43592,
ENSMUSG00000094377, ENSMUSG00000096243, Mad1l1, ENSMUSG00000097321, Gm42852, Atp6v1f, Zyx, Brpf1, Gm43935, Hnrnpf, Ube2m, Akt2, Klf13, Tm2d3, Pgap2, Gm45412, Golga7, Zfp963, Mbtps1, Map4, Nktr, Hcfc1, Atf6, ENSMUSG00000053925, Drc8,
Mtres1, Atg5, Cdk1, ENSMUSG00000112433, Csnk1g2, Nup107, Cdk4, Limk2, Med7, Skp1, Atp6v0a1, Vcf1, Birc5, Aspscr1, Rab10os, Hectd1, Prss16, Rnf44, Tut7, ENSMUSG00000114354, Tent4a, Lysmd3, Tmem161b, A230107N01Rik, Mir5130,
Kctd12, Rpl37, Zfp740, Trap1, Xxylt1, Mrpl18, Tcp1, Psmb1, Tbp, Zfp13, Luc7l, Cnpy3, Mtpap, Poli, Sfr1, Hat1, Scrn3, Cirsr, Pigt, Acot8, Zswim3, Rab33b, Gm38160, Trmt10a, Mttp,
Itgb3bp, Map7d1, Capzb, Crot, ENSMUSG00000099209, Gm37153, Zfp12, Casp2, Gars1, Suclg1, Isy1, ENSMUSG00000042087, Ccdc97, Sertad3, Irf3, Bola2, Slx1b, Echs1, Pgls, Parp6, Cdc50a, 4930429F24Rik, Arih2, Stat1, Rnu4atac,
ENSMUSG00000107722, Rgs18, Usf1, Lats1, Nt5dc1, Snx3, Egr2, Ttc41, Ikbip, Apaf1, Mdm2, Sertad2, Myo19, Pigw, Limd2, Srp68, Ttc32, G2e3, Psma6, Esyt2, ENSMUSG00000114665, ENSMUSG00000102282, Ccnh, Tmem167, Xrcc4,
Il3ra, Pbrm1, Gm43766, Gm36738, Atf4, Samm50, Nup50, Zbed4, Ccnt1, ENSMUSG00000091050, Zc3h7a, Eif2b5, Ppp1r2, Gm21926, Scaf8, Dynlt1b, Antkmt, Gm26885, Pim1, Ubxn6, Dctn4, Fth1, Hps1, Gm16244, Cutc,
Cox15, Poll, Dpcd, Pmpca, Entr1, Rbm43, Mapkbp1, Samhd1, Slc9a8, Rtf2, LOC118568483, C9orf72, ENSMUSG00000084828, Clic4, Spen, Slc35e2, Vwa1, Ptpn12, Nub1, Ost4, Tmem129, Tacc3, Ppat, Paics, Utp3,
Nup54, Triap1, Gatc, Fam216a, Gpn3, Ywhag, Plod3, Znhit1, Alms1, Arl6ip5, M6pr, Lockd, Cic, Gtf2h1, Hps5, ENSMUSG00000109383, Ccp110, Ing1, Erlin2, Calr, ENSMUSG00000087685, Usb1, Zfp319, Cep57, Fam76b,
Mrpl4, Yipf2, Timm29, Nrg4, Ly96, Dtymk, ENSMUSG00000096712, Cep350, ENSMUSG00000102833, Sft2d2, Mpzl1, ENSMUSG00000104351, Tfb2m, Cnst, Adat2, Pex3, Rps12, Gm23130, Tspyl4, Dohh, B4galnt1, Urgcp, Ube2d-ps, Pno1, Dnaaf10,
Ublcp1, Sar1b, Iba57, Inpp5k, Supt6, Sdf2, Znhit3, Phb1, Zfp652, Cdk12, Kif18b, ENSMUSG00000075480, Mtnap1, Armc7, Pnpla8, Gm47096, Prkch, Gm10432, Abt1, Gmds, ENSMUSG00000113965, Nedd9, Fancc, Dennd6a, Lgals3,
Card6, Slc25a32, Dcaf13, Plec, Gxylt1, Pfkm, Senp1, ENSMUSG00000097150, Ddx23, Cebpd, Top3b, Dynlt2b, Nit2, ENSMUSG00000097876, Setd4, Rps2, Snora78, ENSMUSG00000090101, Sh3gl1, Alkbh7, Spdya, Calm2, Crem, Nedd4l, Smad4,
Aldh3b1, Pcx, Rbm4b, Slc3a2, Cstf2t, Entpd7, Eif3a, Rpp38, Ndor1, Tmem203, Arl6ip6, Prpf40a, Wdsub1, Dhrs9, Tm9sf4, Fdps, ENSMUSG00000105204, Mrpl9, Oaz3, Csde1, Tmem167b, Gclm, Selenof, Hs2st1, Tex10,
Kti12, Efcab14, Kif2c, Ctps1, Rlf, Snora16a, ENSMUSG00000105911, Usp48, Acot7, 5031425E22Rik, Zfp512, ENSMUSG00000106950, Ubc, Gm10382, Polr2j, Mospd3, ENSMUSG00000105408, Snd1, Calu, Ahcyl2, Kdm3a, Sec61a1, Gm44430, Tmf1, Kdm5a,
Atf7ip, Gm44140, Kcnn4, Pou2f2, Prx, Zfp607b, Samd4b, Garre1, Pold1, Nipa2, ENSMUSG00000087178, Rab6a, Fhip1b, Smpd1, Trim3, Tmem41b, Stk32c, Ints10, D8Ertd738e, Tk2, Dlat, Psma4, AY074887, Nedd4, Cep70,
Gm38327, Eloc, D030040B21Rik, Lipt1, Idh1, Acsl3, Utp14b, ENSMUSG00000094834, Gm27184, Tmem185b, Ubxn4, Rassf5, Gm26616, Mical1, Ranbp2, Hnrnph3, Pbld2, Itgb2, Osbpl8, Glipr1, Cand1, Coq10a, Slc35e4, Actr2, Mat2b,
Mgat1, Trpv2, Srr, Smg6, Mir132, Mir212, Dbil5, Gemin4, Cltc, Zfp652os, Dhx8, Arf2, Polg2, Amz2, Btf3-ps13, Fbf1, Jmjd6, Mettl23, Tnrc6c, P4hb, Rdh14, Ywhaq, Gm4419, Wdr89, Dcaf5,
Papln, Ggps1, Arid4b, H4c8, Gm11335, Prpf4b, ENSMUSG00000114633, Ddx41, Srd5a1, Nsun2, Cep72, Rasa1, F2rl2, Gnl3, Ankrd28, Ncoa4, Ttc5, Oxa1l, Mdp1, Med4, Cpq, Atp6v1c1, Deptor, Scrib, Pacsin2,
Creld2, Alg12, Anks3, Dnaaf8, Glyr1, Ubn1, Tmem39a, Tbc1d23, Hspa13, Synj2, Snora64, Telo2, Stub1, Mettl26, U2af1, Zfp870, Plcl2, Tgif1, 4833418N02Rik, Ttc7, Gm6225, Epc1, Mir1893, Gm28529, Ercc3,
Tnfaip8, Marchf3, Hdhd2, Ark2n, ENSMUSG00000056682, 1810055G02Rik, Gm36608, Tcirg1, Mrpl49, Fau, Znhit2, Arl2, Fads2, Armh3, 4930505N22Rik, Smndc1, ENSMUSG00000117768, Dennd10, Trdmt1, Setx, Cntrl, Qtman, Hnrnpa3, Gm24574, Gabpb1,
ENSMUSG00000098024, Snrnp200, 1810024B03Rik, Kcnip3, Nop56, Pcna, ENSMUSG00000087377, Stau1, Gmeb2, Mfn1, Hspa4l, Tsc22d2, Serp1, Eif2a, Slc33a1, Rsrc1, Plrg1, ENSMUSG00000106508, Prpf3, Gm26594, Strip1, ENSMUSG00000078604, Gstm1, ENSMUSG00000088185, Prkacb,
Fancg, Arhgef39, Zbtb5, C530005A16Rik, Snhg12, Pigv, Gtpbp10, Abcb8, Bmp2k, Gm9484, Pgam5, Bicdl1, Pebp1, Kdm2b, Ccdc62, Kmt5a, Rabgef1, Pan3, Fam3c, Trbv1, Gm38276, Lrrc61, Ccdc126, Pole4, Dguok,
ENSMUSG00000097693, 1810044D09Rik, Zfp637, Parp11, Gm44878, Ppp6r1, Gm20715, Vasp, Dmac2, Pnkp, Bcl2l12, Pih1d1, Aldh16a1, Cyth2, Gm45444, Tsg101, Gm27252, Mphosph10, Mcee, Gm44645, Rnf169, Nup98, Taf10, Knop1, Iqck,
Lrrc27, Gm45328, Zfp511, Tubgcp2, Brf2, Vps37a, Cnot7, Frg1, Naf1, Ell, Myo9b, Haus8, Nutf2, ENSMUSG00000110586, Bkgd, Taf1d, Eif3g, Pde4a, Hspa8, Prmt2ip, Clpx, Tpm1, Elovl5, Snx14, Msl2,
Oxsr1, Ap1s2, ENSMUSG00000102985, Nemp2, Sf3b1, 1700066M21Rik, 4930558J18Rik, Tmem237, ENSMUSG00000097573, Ppp1r15b, Gm9530, Soat1, Fam20b, Slc19a2, ENSMUSG00000102363, Arhgap30, Tagln2, Traf5, Gm26879, Rmnd1, Dcph1, Zbtb24, Ccdc138, Rhobtb1, Slc19a1,
Cdc34, Arhgap45, Washc4, Socs2, Ppp1r12a, Tsfm, ENSMUSG00000040195, Polm, Ccm2, Rai1, Ctc1, Slc16a13, Crk, Fam222b, Unc119, Rffl, Gosr2, C130046K22Rik, Kansl1, Taco1, ENSMUSG00000085255, Prkar1a, Jpt1, Ubald2, ENSMUSG00000043993,
Klf11, Mgat2, Rpl36al, Atl1, Map4k5, Fam161b, Coq6, Tnfaip2, Serpinb9, Fam8a1, Tspan17, Hnrnpa0, Clptm1l, ENSMUSG00000114282, Adk, Tinf2, Gm49067, Khnyn, Cct5, Atpsckmt, Exosc4, Pla2g6, Mrtfa, Pim3, Prkag1,
Tmbim6, Bcdin3d, Cdip1, Mgrn1, Pmm2, Tmem186, Parl, Tra2b, Zfp148, Ifngr2, Axin1, Atp6v0e, Gm17382, Uqcc2, Cdc5l, B230354K17Rik, Mrps18a, Satb1, Fer, A930002H24Rik, Ralbp1, ENSMUSG00000117335, Thada, Map3k8, 4833419F23Rik,
Gm50096, Grpel2, 1500015A07Rik, Haus1, Adnp2, Cyb5a, Sf3b2, Gm50203, Hnrnpul2, Ttc9c, Zfand5, Plgrkt, Frat2, Zfyve27, Add3, Shoc2, Bbip1, Traf2, Surf6, Usp20, St6galnac6, Arfgap2, Dgkz, Rmdn3, Zc3h6,
Gm10762, Dtd1, Crnkl1, Cfap61, Fkbp1a, ENSMUSG00000087433, Kif3b, Necab3, Snhg17, Eya2, Ptpn1, Rae1, Tcea2, ENSMUSG00000048106, Mef2d, Ash1l, Dap3, Gatad2b, ENSMUSG00000105350, S100a3, Trim33, Lrif1, Gm43435, Stxbp3, Agl,
Sec24b, Metap1, Odf2l, Srsf11, Lrrc40, Gm43362, Nsmaf, Trp53inp1, Slc31a1, Cdk5rap2, Faf1, Nsun4, Trappc3, Snora44, ENSMUSG00000064949, Phactr4, Cnr2, Armc10, Fbxl13, Pmpcb, Prkag2, Eif2b4, Snx17, Maea, Uvssa,
Poln, Haus3, Nfxl1, Gm19619, Uso1, Ddx55, Tfr2, Spacdr, Cycs, 5430402O13Rik, Rnf103, Mogs, Slc2a3, Mrpl51, Ncapd2, Pyroxd1, C2cd5, Inafm1, Pop4, Gm28453, Sphk2, Rpl18, Herc2, Gm34121, Wdr73,
Ankrd42, Gm37008, Clns1a, Rsf1os2, Xrra1, Spcs2, Pold3, Rrp8, Ilk, Slc68a2, Cdr2, Nsmce1, Lat, Ino80e, Hirip3, Mylpf, Tbc1d10b, Zfp688, Bcl7c, Mir762, Atp7b, Alg11, Nsd3, Lrp2bp, Ankrd37,
Pik3r2, ENSMUSG00000100691, Arrdc2, Colgalt1, Tecr, Brd7, Atp6v0d1, ENSMUSG00000104168, Birc2, Fdx2, Gm49373, Atg4d, Qtrt1, Gm16853, H2ax, ENSMUSG00000105072, Gm48853, Cenatac, Zw10, ENSMUSG00000105991, Sin3a, Ppcdc, Mindy2, Snhg5, Cep63,
Anapc13, Kif9, Klhl18, Wdr48, Gm2449, Abhd5, Cxcr3, Ercc6l, Cstf2, Siah1b, Tram1, Tram2, Gm28287, Fam168b, ENSMUSG00000102650, Mrpl30, Mitd1, Stk17b, Pikfyve, ENSMUSG00000093956, Ctdsp1, Hdlbp, Septin2, Sept2, Relch,
Pign, Slc35f5, Cacybp, 4933417C20Rik, Suco, Alyref2, ENSMUSG00000094668, Igsf8, Opn3, Chml, Cnih4, Batf3, ENSMUSG00000097416, Cd164, Sesn1, Pdss2, Tbc1d32, Lims1, Herc4, ENSMUSG00000045391, ENSMUSG00000055872, Lss, Agpat3, Gm47992, Timm13,
Map2k2, Txnrd1, Cdk17, 5730420D15Rik, Mirlet7i, ENSMUSG00000112237, Mettl1, Eef1akmt3, ENSMUSG00000087163, Ptges3, Stat2, Pan2, ENSMUSG00000086839, Purb, Tns3, Pus10, Pex13, Rmnd5b, Kif3a, A430108G06Rik, 2310033P09Rik, ENSMUSG00000072898, Shmt1, Mapk7, Zzef1,
Cyb5d2, Ncbp3, Ksr1, Tex2, Nat9, Slc38a12, Baiap2, Gm11767, Asxl2, 1110002L01Rik, Adam17, Gm49586, 4933406C10Rik, Sypl1, Ppm1a, Exd2, Srsf5, ENSMUSG00000112880, ENSMUSG00000091942, Snw1, Itpk1, Vrk1, Rcor1, Txndc5, ENSMUSG00000114585,
Faf2, Rgs14, Zfp729a, ENSMUSG00000114923, Atg10, Gpbp1, Saysd1, Dnajc9, Tasor, Dph3, Oxnad1, Cbln3, Cpap, Wdfy2, Mir8098, Nudt18, Zc3h13, Klf5, Wdr70, Spag1, Gm34529, Ebag9, ENSMUSG00000093387, Dgat1, Gga1,
Dnal4, Rabl2, Lmbr1l, Cbx5, Hapstr1, Litaf, Prodh, Acap2, Hspbap1, Fbxo40, Spice1, Cryzl1, Itsn1, Smim11, Vps26c, Dynlt1a, Wtap, Riok2, Gm53028, Tnfrsf12a, Amdhd2, Pkd1, Jmjd8, Lemd2, Def6,
Flot1, Dhx16, Ranbp3, Gm49887, Pja2, Ndc80, Mettl4-ps1, Eml4, Bambi, Gm7400, Map3k2, Wdr36, Hmgxb3, A930001C03Rik, Gcnt1, D030056L22Rik, ENSMUSG00000118047, Pgam1, Kazald1, Cnnm2, Gsto1, Suv39h2, Optn, Pdss1, ENSMUSG00000069136,
Arrdc1, Pnpla7, Mrpl41, Surf4, Stkld1, Cercam, ENSMUSG00000039798, Dync2i2, Set, Swi5, Ttc21b, Ssb, Ube2e3, Trim44, Dtwd1, Fam227b, Atp8b4, Cds2, Rrbp1, Asxl1, 2500004C02Rik, Rbm39, Tnik, Selenot, Tiparp,
4931440P22Rik, Arhgef11, ENSMUSG00000093230, Arhgef2, Tpm3, Chtop, Mcl1, Rnf115, Polr3c, Hmgcs2, Wars2, Ttf2, Lrig2, Arln, 4933405D12Rik, Ppa2, Gm43254, Asph, ENSMUSG00000092724, Mdn1, Smim8, Zcchc7, Tmem245, Fkbp15, Tmem59,
Tceanc2, Gpbp1l1, Ppcs, Zmynd12, Sf3a3, Zmym1, Epb41, Rps6ka1, Runx3, Hnrnpr, Mul1, ENSMUSG00000048406, Ubiad1, Dbf4, Slc25a40, Phtf2, Tmem60, ENSMUSG00000106269, Hycc1, Chpf2, Galnt11, ENSMUSG00000054116, Zfp513, Mir7036b, Pcdh7,
Rfc1, Smim14, Gm43552, ENSMUSG00000107195, Guf1, ENSMUSG00000107291, Dck, Spp1, Gm42793, Golga3, ENSMUSG00000086247, Sart3, Aacs, Gtf2ird2, Cux1, Agfg2, Gpc2, Stag3, Gm43720, Cox19, Mafk, Zfp655, Sem1, Smim30, 1110019D14Rik,
Tes, Gm15473, Cyren, Cnot4, Cbx3, Nt5c3, Vmn1r4, Ppm1k, Vopp1, Gm31520, Gng12, ENSMUSG00000053442, Serbp1, Pcyox1, 1600020E01Rik, Gm45217, Gm20705, Bhlhe40, 0610040F04Rik, Gt(ROSA)26Sor, ENSMUSG00000101191, ENSMUSG00000107946, Gm44000, Smim10l1, Dera,
Aebp2, Stk38l, Caprin2, Clcn4, Mir5620, Chmp2a, Gm44698, ENSMUSG00000087371, Pak4, Plekhf1, Gas2, Chsy1, Aen, Gm45206, Crebzf, Arhgef17, Gm44545, Rexo5, Eri2, Tnrc6a, Inpp5a, Sirt3, Psmd13, Cd151, Gm10575,
Snapc2, Lamp1, Gtf2e2, ENSMUSG00000049476, Pcm1, Jund, Syce2, Herpud1, Gm15890, Ciao2b, Fhod1, Slc9a5, Slc7a6os, Prmt7, Wdr59, Zfp1, Cotl1, Gse1, Tyk2, Aplp2, Dcps, Zpr1, Npat, Atm, Tmem266,
ENSMUSG00000088743, Cgas, Mei4, Ibtk, ENSMUSG00000103715, Gk5, Armc8, Rnf123, Impdh2, Glb1, Tmppe, Cmtm6, Tmem158, Fam90a1b, Apoo, Gm15261, Atp6v1h, Lactb2, Hspd1, Hspe1, Gm37760, Mpp4, Creb1, Ankzf1, Atg9a,
Lrrfip1, Ing5, St8sia4, Tmem183a, Glrx2, Ly9, Pex19, Degs1, Rab3gap2, Eprs1, ENSMUSG00000097261, A330023F24Rik, Gm16897, Pcmt1, Tspyl1, Gtf3c6, ENSMUSG00000065870, Snord3a, Cep57l1, Ascc3, Anapc16, Ascc1, Sgpl1, Sar1a, ENSMUSG00000112581,
Hacl2, Ptbp1, E130317F20Rik, Med16, ENSMUSG00000095023, Ap3d1, Hmg20b, Fzr1, Gm38560, Gm48851, Dyrk2, Ctdsp2, Ccdc117, Fignl1, Sec61g, Cct4, Rel, Prorsd1, ENSMUSG00000085165, Zfp62, Hnrnph1, Slc36a1os, Prpsap2, Ubb, ENSMUSG00000087120,
Per1, Slc43a2, Myo18a, Spop, Phospho1, Sp2, Slc25a39, Mettl2, Unc13d, ENSMUSG00000053613, Dnajc27, Strn3, Ap4s1, Prpf39, Sav1, Nin, Psma3, Zfp36l1, S2bpcox16, Synj2bp, Gm17191, ENSMUSG00000091947, Zfyve1, Acyp1, Gm10433,
Gm48296, Syne3, ENSMUSG00000088789, ENSMUSG00000113722, Glrx5, Dync1h1, Gm35558, Eif5, Gm15996, Gm48079, Gpr141, Zscan12, Zfp322a, Cdkal1, Gcnt2, Hnrnpk, Rmi1, Wdr41, ENSMUSG00000113631, Poc5, Gm15287, Il6st, Arl15, Top2b, Mapk8,
Dad1, Abhd4, Gzmb, Zdhhc20, Cdadc1, Sacs, Fdft1, Rhobtb2, Gm30246, Oxct1, ENSMUSG00000087221, Nup155, Golph3, 1810049J17Rik, Rpl30, ENSMUSG00000115685, Zfp706, Washc5, Nsmce2, Ptk2, Gm49066, Eef1d, Tigd5, Aco2, Phf5a,
Ttll12, Chkb, ENSMUSG00000079242, Gm44502, Gm25897, Itgb7, Prr13, Tarbp2, Hnrnpa1, Zfp385a, Gm15835, Rsl1d1, 2610020C07Rik, Mzt2, Ppil2, Thap7, Gm49785, Dgcr8, Snx4, 1700007L15Rik, Mylk, Cd47, ENSMUSG00000022639, Sod1, Mis18a,
Gart, Son, Pigp, Ttc3, B230307C23Rik, ENSMUSG00000097874, Arid1b, Ezr, T2, Qki, Acat2, Pgap6, Gm50017, Pknox1, ENSMUSG00000093323, Akap8l, Gnl1, Prr3, Gtpbp2, Zfp318, Hdgfl2, Tnfaip8l1, Ndufa11, Vmac, Slc25a23,
Tnfsf14, Thoc1, Mapre2, Zfp397, Nrep, Gm10549, Tmco6, Trim36, ENSMUSG00000103616, Nars1, Tcf4, Mbd1, Ankrd13d, Znrd2, Gm50387, Scyl1, ENSMUSG00000043488, Neat1, ENSMUSG00000098986, Tigd3, Ppp2r5b, Ehd1, Gm14963, Stip1, Tmem179b,
Ddb1, Tkfc, Arl3, Sfxn2, Ccdc186, Enkur, Thnsl1, Ehmt1, Rexo4, Coq4, Trub2, Rabepk, Mmadhc, Gm13483, Dync1i2, Agps, Clp1, P2rx3, Nat10, Bmf, Haus2, Lrrc57, Ap4e1, Ncaph, Chchd5,
AI847159, Slc20a1, Gm56350, Trp53inp2, Cpne1, Rbm12, Gm28036, Actr5, Ncoa5, Ube2v1, Pard6b, Polr3k, ENSMUSG00000082766, Smg5, Pmf1, Msto1, Il6ra, Gm42809, S100a11, ENSMUSG00000085956, Sec22b, Gm15999, Ptpn22, ENSMUSG00000105659, Wdr47,
Prpf38b, Ubxn2b, Tmem67, Rbm12b2, Lyrm2, Ubap2, Dcaf12, Sigmar1, Atosb, Fbxo10, Tdrd7, Col15a1, Tgfbr1, Dennd4c, Atg4c, Mier1, Cc2d1b, Gm12743, Btf3l4, Mob3c, Rragc, Gm12905, Psmb2, AU040320, Ncdn,
Zmym4, Rbbp4, Zbtb8os, Sesn2, Gm12981, Eya3, Xkr8, Sh3bgrl3, Aunip, Syf2, ENSMUSG00000086884, Hmgcl, Pla2g2c, Ubxn10, Fblim1, Mthfr, Clcn6, Plekhg5, Cyp51, Rsbn1l, 2900005J15Rik, Ppm1g, Ift172, Fosl2, Sh3bp2,
Add1, Tmem33, Gm40314, Slain2, ENSMUSG00000052154, Aasdh, Enoph1, Nudt9, Gm43545, Cdc7, Gfi1, Ccdc18, Tmed5, Hscb, Chek2, Dynll1, ENSMUSG00000086368, A930024E05Rik, Diablo, Stx2, Mrps17, Limk1, Mblac1, Gpr146, Micall2,
Actb, Cyth3, Pds5b, C1galt1, Coxfa4, Samtor, Zfp800, Gcc1, Hilpda, Trim24, Trbv17, Hnrnpa2b1, Lsm5, Vamp8, Rpn1, Abtb1, Gm15612, Setd5, Tada3, Arpc4, Tsen2, Csgalnact2, Lpar5, Chd4, Mir7045,
Itfg2, Gpr19, 2810454H06Rik, Ppp1r13l, Nectin2, Zfp507, E130304I02Rik, Rpl13a, Dhdh, E2f8, Gm44686, Chaserr, Dennd5a, Pik3c2a, ENSMUSG00000108461, Ndufab1, Il21r, Atxn2l, Kctd13, Fus, Ptpre, Ppp2r2d, Mapk1ip1, Mtg1, Nap1l4,
Trappc5, Gm45231, Ddhd2, Gm17484, Eif4ebp1, Wrn, Zfp868, Gatad2a, Upf1, ENSMUSG00000080058, Ocel1, Calr3, 1700030K09Rik, Gm45449, Elmod2, Ndufb7, Rnaseh2a, Nod2, Arl2bp, Adgrg1, Cnot1, 4930513N10Rik, Edc4, Pskh1, Zfp90,
Cdt1, Gm38092, Arv1, Ttc13, Coa6, Tmem123, Mtmr2, Mre11a, Ankrd49, Zfp558, Zfp26, Fbxl12, Ubl5, Zfp809, Oaf, Usp2, Dpagt1, Usp28, Clk3, Gm5122, Spg21, Lca5, Manf, ENSMUSG00000090207, Tmem115,
Rassf1, Rbm6, Klhdc8b, Dhx30, Scn11a, ENSMUSG00000110730, Ano10, Mid1ip1, Med14, Gm14634, Ddx3x, Bcap31, Abcd1, Jpx, ENSMUSG00000099189, Tsc22d3, Huwe1, Mrpl15, Ptp4a1, Slc67a2, Nabp1, Nop58, Atic, Dnpep, ENSMUSG00000113880,
Nucleolin, ENSMUSG00000073627, Thap4, Atg4b, Gpr39, Ccnt2, 2900009J06Rik, Dars1, ENSMUSG00000099959, Snrpe, Rabif, Dennd1b, Ptgs2, Ptgs2os, Prdx6, Mgst3, Cep170, Aida, Brox, Shprh, B230208H11Rik, Slc16a10, Nus1, Serinc1, ENSMUSG00000055958,
Tbata, Tysnd1, Arid3a, Stk11, Fam174c, Tcf3, Fbxo7, ENSMUSG00000097692, Lta4h, Csrp2, Krr1, Rab21, ENSMUSG00000112301, Llph, Rnf41, Snora9, Snhg15, Clint1, Lsm11, Xtbd1, Zfp672, Guk1, Specc1, Rpl26, Aurkb,
Dvl2, Bacc1, Med31, 4930563E22Rik, Mybbp1a, Spns2, ENSMUSG00000105756, Mnt, Gm10392, Phf12, Lgals9, Ankrd40, Cisd3, Pgap3, Ezh1, Nbr1, Pecam1, Smurf2, Gga3, Mrps7, Tsen54, Eif4a3, Fasn, Fn3k, Kidins220,
ENSMUSG00000113774, ENSMUSG00000064489, ENSMUSG00000096349, Arf6, ENSMUSG00000052673, Riox1, Gm26571, Ttll5, Erg28, Gdi2, H1f4, Bphl, Gm47732, Rnf182, B4galt7, Pde4d, Oxsm, Ngly1, Kat6b, Mir3075, Ppif, Ccdc66, Wapl, ENSMUSG00000115007, Irf9,
Rabggta, Nuggc, Ptk2b, Kctd9, Slc25a30, Kbtbd6, Diaph3, Pibf1, Dis3, Dzip1, Dnajc3, Tm9sf2, ENSMUSG00000085615, Lmbrd2, Skp2, Zfp622, Cox6c, Rnf19a, Gm26766, Emc2, Gm10373, Tmem65, Rnf139, Gm49356, Gm19510,
Asap1, ENSMUSG00000116289, ENSMUSG00000099958, Ppp1r16a, Commd5, Pheta2, Ttll1, Selenoo, Bin2, Carhsp1, Cpped1, Marf1, Mir484, Mapk1, Map3k13, 1300002E11Rik, Lpp, Tfrc, 4932412D23Rik, Gabpa, Atp5pf, Tiam1, Scaf4, Cfap298, ENSMUSG00000116607,
Morc3, ENSMUSG00000116927, Zbtb21, Zfp160, Zfp54, Ccnf, Dusp1, Zbtb9, Gm50253, Ilrun, Fkbp5, Srsf3, Gm16196, Mdc1, Abcf1, Runx2, Treml2, Rab5a, Micos13, Gtf2f1, ENSMUSG00000109739, Zbtb14, Mcfd2, Zfp438, Arhgap12,
Srp19, Hspa9, Ube2d2a, Arap3, Lmnb1, C330018D20Rik, Fbxo38, Spink10, Ska1, Epg5, B4gat1, Gm50388, Gm50198, Prdx5, Trmt112, Gm25855, ENSMUSG00000108414, Fen1, Tmem258, Ccdc86, Carnmt1, Smc5, Ranbp6, Ppp1r3c, R3hcc1l,
Btrc, ENSMUSG00000114673, Oga, 4833407H14Rik, Dusp5, Gm50394, Ablim1, Slc18a2, Gm29261, Dclre1c, Gm37520, Anapc2, Ssna1, Med22, Rpl7a, Gm23969, Ak8, Spaca9, Zer1, BC005624, Stam2, Nr4a2, Pkp4, Sestd1, Itprid2,
Zc3h15, Ckap5, Harbi1, Atg13, Slc35c1, Pax6, Dph6, Gm13972, Ndufaf1, Tmem62, Ccndbp1, Ppip5k1, Cep152, Trpm7, Rnf24, Kat14, Pet117, Kiz, Gzf1, Abhd12, Fam110a, Raly, Uqcc1, Rbl1, Blcap,
Pltp, Gnas, Nelfcd, Hps3, Supt20, Map9, ENSMUSG00000087902, Krtcap2, Trim46, Pygo2, Rfx5, Tnfaip8l2, Bcl9, Atp1a1, Nras, Rwdd3, Dnttip2, Sec24d, Ostc, Papss1, Pkn2, Gm43646, Sh3glb1, Znhit6, Ssx2ip,
Ctbs, Rabggtb, ENSMUSG00000065463, Gm43400, Acadm, Cpne3, Ggh, Ufl1, Kif24, Nudt2, Atp8b5, Ccdc107, Rmrp, Gba2, Rgp1, Clta, Hemgn, Tmem38b, Rad23b, Txn1, Tle1, C630043F03Rik, Tusc1, Pde4b, Oma1,
Nrdc, Med8, Szt2, Svbp, Trit1, Zscan20, Rnf19b, 1700086P04Rik, Dnajc8, Maco1, Eloa, Asap3, Casp9, Pramel12, Ints11, Cptp, Agrn, Gatad1, Nup42, Preb, ENSMUSG00000101678, Gtf3c2, Nrbp1, Gm9970, Mrpl33,
Ppp1cb, Gm43312, Ablim2, Tbc1d14, Tmem128, Ncapg, 1600023N17Rik, 4932441J04Rik, Atp8a1, Gm5108, Gm9958, Ankrd17, 5430416N02Rik, ENSMUSG00000098711, ENSMUSG00000098793, Gm42690, Lrrc8c, ENSMUSG00000090030, Coro1c, Gm42797, Rbm19, Plbd2, Acad10, Brap, Sh2b3,
Vps37b, Slc15a4, Gm43474, Rhbdd2, Srrt, Snx8, Iqce, Foxk1, Fbxl18, Arpc1b, Usp12, Glcci1, Ing3, Wasl, Impdh1, Lncpint, Repin1, Gm44965, Plekha8, Kbtbd2, ENSMUSG00000108080, Rab43, Mcm2, Trnt1, Jagn1,
Mkrn2, Mbd4, Ift122, Erc1, Tuba8, Apobec1, Spsb2, H4c16, Gm43969, Etfrf1, Dnai7, Med21, Leng8, D030047H15Rik, Zfp444, Kptn, Sae1, Ercc1, Klc3, Gsk3a, Fbl, ENSMUSG00000109015, Gmfg, Fbxo17, Sirt2,
Nfkbib, Yif1b, Capns1, Gm12758, ENSMUSG00000086526, 1600014C10Rik, Josd2, Emc10, Garin5a, Slco3a1, Mfge8, Pex11a, Wdr93, Sema4b, Ttll13, Gm44851, Pde8a, Capn5, Wee1, Far1, Rras2, Eef2k, Polr3e, Ubfd1, Ears2,
Cln3, Zfp747, Fam53b, Eef1akmt2, Bet1l, Ric8a, Rplp2, Cars1, ENSMUSG00000086828, Mcoln1, Pnpla6, Cers4, Gm7461, Arhgef7, Letm2, ENSMUSG00000043794, Plpp5, Thap1, Purg, Saraf, Tnks, ENSMUSG00000054247, Acsl1, Cbr4, Rab3a,
Ccdc124, Babam1, Tom1, Gm45822, Scoc, Vps35, Orc6, Rbl2, Tmem208, Fbxl9, Wwp2, Mon1b, Gan, Taf1c, ENSMUSG00000104484, Banp, Gm27011, Zc3h18, Ankrd11, 2810013P06Rik, Spg7, Cog2, Gm45805, Alkbh8, AB124611,
Kank2, Msantd2, Hmbs, Acat1, Hmg20a, Fem1b, 4930554C24Rik, Tent5a, Topbp1, Aste1, Nek11, Tusc2, Clasp2, Tfe3, Ikbkg, Acsl4, Cspp1, Paqr8, 6720483E21Rik, Kansl3, Rnf149, Tpp2, Plcl1, Cyp20a1, Lancl1,
Smarcal1, Asic4, Cul3, Dock10, Arl4c, Dusp28, Capn10, Kdsr, Elk4, Rbbp5, 6030442K20Rik, Cyb5r1, Adipor1, Uchl5, Ro60, Gm29170, Rnf2, Edem3, 2810414N06Rik, Acbd6, Tor1aip2, Abl2, Rasal2, ENSMUSG00000049881, Cfap126,
Sdccag8, Cox20, ENSMUSG00000086350, Psen2, Angel2, Flvcr1, Atf3, Ppp2r5a, 4930598N05Rik, Ltv1, Ifngr1, Rnf146, Gm30698, Fam229b, Tube1, Gm31992, Cdk19, ENSMUSG00000038491, Psap, Ppa1, Hk1, Hk1os, Vps26a, Gnaz, Snrpd3,
Gucd1, Adarb1, Pwp2, Uqcr11, Abhd17a, Gm29093, Sppl2b, Lsm7, Gadd45b, Eef2, Tdg, Hsp90b1, ENSMUSG00000092686, Usp44, R3hdm2, Dbnl, Pold2, Slc1a4, Xpo1, Nprl3, Havcr2, Ube2b, Gm12204, Vdac1, Fnip1,
Cdc42se2, Mfap3, Fam114a2, H2bc26, Trim11, 2310058D17Rik, Snap47, Jmjd4, Mprip, Llgl1, Pigl, Elac2, Cntrob, Trappc1, Pelp1, Derl2, Mis12, Tlcd1, Slc13a2, Lyrm9, Lhx1, Mrm1, Appbp2, Appbp2os, ENSMUSG00000099291,
ENSMUSG00000104856, Nme1, Nme1-nme2, Kat7, Gm11520, ENSMUSG00000085586, ENSMUSG00000093004, Stard3, 1700003D09Rik, Krt10, Hap1, Nkiras2, Rab5c, Vat1, Dusp3, Cfap97d1, Map3k14, ENSMUSG00000078635, Plekhm1, Milr1, ENSMUSG00000099125, Arsg, Slc16a6, Cd300lf, Sumo2,
Erln, Sphk1, Mfsd11, Srsf2, Engase, Dtnb, Sh3yl1, Acp1, Atxn7l1, Polr1f, Mettl28, Srp54a, Mipol1, Prps1l3, Sipa1l1, Nek9, Gtf2a1, Eml5, Gpr68, Setd3, Ccnk, Slc25a29, Wars1, Wdr25, Ppp2r5c,
Brf1, Heatr1, Mplkip, Sugct, Yae1d1, Gm48778, Stard3nl, Gm42683, Zfp184, Gm11280, Slc17a4, ENSMUSG00000085603, Mrs2, Gm47065, Tubb2b, Slc22a23, Pak1ip1, A730081D07Rik, Ranbp9, Susd3, Tmed9, Zfp712, ENSMUSG00000114516, Polr3g, Mblac2,
Gfm2, Nsa2, Tnpo1, Map1b, Gm26559, Ppwd1, Cenpk, Shisal2b, Cep15, Gm49355, Rpl15, Nkiras1, Vdac2, Selenok, Bap1, Phf7, Ddhd1, Mir5131, Ngdn, Mcpt8, Kpna3, Dpysl2, Gm5464, Cdca2, 9930012K11Rik,
Lcp1, Dgkh, Wbp4, Elf1, ENSMUSG00000088971, Abcc4, Ipo5, Prkaa1, Tars1, Myo10, Ankrd46, Rad21, Derl1, Tbc1d31, Atad2, Cyrib, Efr3a, Zfp41, Maff, 4930483J18Rik, Ndufa6, Tuba1b, ENSMUSG00000116223, Troap, Gm34284,
Rarg, Aaas, Gm36246, Nfe2, Zfp597, Socs1, Abcc5, Etv5, Lsg1, Pigx, Cep19, Lrch3, Ccdc14, Rabl3, Gtf2e1, Ccdc191, Qtrt2, Trmt10c, Arl6, 4930547E14Rik, D16Ertd472e, Bach1, Tmem50b, Rcan1, Mpc1,
Rhot2, Mcrip2, Gm49773, Rps10, Anks1, Zfp523, Mapk14, Akap8, Ndufa7, Rps28, Cd320, Cd2ap, Srf, Mea1, Klhdc3, Tbcc, Lpin2, Ypel5, Strn, Haao, Rhoq, Cables1, ENSMUSG00000097440, Osbpl1a, Gypc,
Fam53c, Spata24, Gm50318, Tmed7, Eif1a, Ap3s1, Atg12, Cep120, Rps14, Gm37643, Impa2, Slc66a2, Atp9b, Cdk2ap2, Ssh3, Rbm4, Rbm14, Gm21992, Fibp, Snx32, Men1, Spindoc, ENSMUSG00000099923, Gm25894, Incenp,
ENSMUSG00000118100, Gm50324, Tmem138, Cyb561a3, Rfk, Pum3, Stambpl1, Kif11, Fra10ac1, Fbxw4, Fbxl15, Pdcd11, Atp5mk, Atrnl1, Prdx3, Arl5b, Nsun6, Paxx, Edf1, Inpp5e, Nup188, Dolk, Miga2, Ptpa, Ciz1,
Bbln, Sh2d3c, Tor2a, Garnl3, Rab14, Zbtb6, Rabgap1, Zbtb26, Rpl35, Gpd2, ENSMUSG00000054181, Ccdc148, Wipf1, Dnajc10, Madd, Eif3m, Slc12a6, Srp14, Sppl2a, Fahd2a, Bcl2l11, Ap5s1, Tmx4, Ralgapa2, Xrn2,
Mapre1, Cbfa2t2, Manbal, Bpi, Fitm2, ENSMUSG00000053353, Ncoa3, Gm11464, ENSMUSG00000085129, Gm14321, Cass4, Rbm38, Osbpl2, Nceh1, Elf2, 1700113A16Rik, Snapin, Psmd4, Gabpb2, Gm16740, Dennd2d, Alg14, Snora24, ENSMUSG00000104960, Elovl6,
Gm35986, Rpl34, 9530052C20Rik, Bcl10, Ankrd13c, Plekhf2, Rmdn1, Ccnc, Fbxl4, Tzmp1, Fam219a, Dnai1, Vcp, Nipsnap3b, Slc31a2, Psip1, Focad, Dnai4, Cpt2, Scp2, Osbpl9, Rad54l, Ccdc17, Ccdc163, Mmachc,
Gm12862, Ccdc30, Mycbp, Zc3h12a, Lsm10, Tmem39b, ENSMUSG00000084869, Med18, Tmem50a, Pik3cd, Eno1, Tnfrsf9, Dnajc11, Nol9, Tas1r1, Faap20, Krit1, Ankib1, Rheb, Lmbr1, ENSMUSG00000097561, Nom1, Hadha, Hadhb, Ywhah,
Tada2b, Cfap184, Bod1l, Lap3, Ythdc1, Cox18, Septin11, Gm43173, ENSMUSG00000089809, Hnrnpd, Sec31a, Lrrc8d, Zfp326, Mtf2, Gtpbp6, Ddx51, Noc4l, Tfip11, Iscu, Rab35, 1110006O24Rik, Wsb2, Fbxw8, Ift81, Tmem120b,
AI480526, Gm15747, Gm42651, Vkorc1l1, Tpst1, Sbds, Tyw1, Abhd11, Bcl7b, Lamtor4, Pdgfa, Get4, Psmg3, Gm26938, ENSMUSG00000104845, Rpl21, Polr1d, Flt3, Gm26597, Osbpl3, Spmip4, Tigd2, 0610030E20Rik, Dusp11, 4930553P18Rik,
Timcc, Tmem43, Chchd4, Mitf, Zfand4, Adipor2, Rhno1, Etv6, BC049715, Zfp787, Gm45841, Gm36371, 9330104G04Rik, Dact3, Calm3, Dmwd, Opa3, Phldb3, Gm20479, Supt5, Hnrnpl, ENSMUSG00000109017, Psmd8, Lsm14a, ENSMUSG00000108732,
Rras, Saal1, Isg20, Kif7, Iqgap1, Ramac, Tmem126a, Gm44907, Pcf11, Ppme1, C2cd3, Ucp2, ENSMUSG00000109171, Numa1, Swap70, Ctr9, Snord14a, Rps13, Gm44777, Lyrm1, Rbbp6, ENSMUSG00000108452, Kdm8, Tufm, Fbxl19,
Pstk, Rnh1, Hras, Lrrc56, Tspan4, Tnfrsf22, Fadd, Ccl25, Elavl1, Gm32540, Smim19, Slc20a2, Plekha2, ENSMUSG00000110148, Asah1, Cfap97, Cdkn2aip, Mfap3l, ENSMUSG00000109930, Zfp781a, Zfp866, Gm45546, Rpl18a, Use1, Gtpbp3
